# Thyrotropin-releasing hormone receptor signaling pathway

Organism: Homo sapiens
Source: PANTHER Pathway, Enrichment Map gene sets

Genes (56):
- CACNA1A (calcium voltage-gated channel subunit alpha1 A)
- CACNA1B (calcium voltage-gated channel subunit alpha1 B)
- CACNA1E (calcium voltage-gated channel subunit alpha1 E)
- CACNB1 (calcium voltage-gated channel auxiliary subunit beta 1)
- CACNB2 (calcium voltage-gated channel auxiliary subunit beta 2)
- CACNB3 (calcium voltage-gated channel auxiliary subunit beta 3)
- CACNB4 (calcium voltage-gated channel auxiliary subunit beta 4)
- CGA (glycoprotein hormones, alpha polypeptide)
- GNA11 (G protein subunit alpha 11)
- GNA14 (G protein subunit alpha 14)
- GNAQ (G protein subunit alpha q)
- GNB1 (G protein subunit beta 1)
- GNB2 (G protein subunit beta 2)
- GNB3 (G protein subunit beta 3)
- GNB4 (G protein subunit beta 4)
- GNB5 (G protein subunit beta 5)
- GNG10 (G protein subunit gamma 10)
- GNG12 (G protein subunit gamma 12)
- GNG2 (G protein subunit gamma 2)
- GNG3 (G protein subunit gamma 3)
- GNG4 (G protein subunit gamma 4)
- GNG5 (G protein subunit gamma 5)
- GNG7 (G protein subunit gamma 7)
- GNG8 (G protein subunit gamma 8)
- GNGT2 (G protein subunit gamma transducin 2)
- PLCB1 (phospholipase C beta 1)
- PLCB2 (phospholipase C beta 2)
- PLCB3 (phospholipase C beta 3)
- PLCB4 (phospholipase C beta 4)
- PLCD1 (phospholipase C delta 1)
- PLCD4 (phospholipase C delta 4)
- PLCE1 (phospholipase C epsilon 1)
- PLCG1 (phospholipase C gamma 1)
- PLCG2 (phospholipase C gamma 2)
- PLCL1 (phospholipase C like 1 (inactive))
- PLCZ1 (phospholipase C zeta 1)
- PRKCA (protein kinase C alpha)
- PRKCB (protein kinase C beta)
- PRKCD (protein kinase C delta)
- PRKCE (protein kinase C epsilon)
- PRKCG (protein kinase C gamma)
- PRKCH (protein kinase C eta)
- PRKCI (protein kinase C iota)
- PRKCQ (protein kinase C theta)
- PRKCZ (protein kinase C zeta)
- SNAP23 (synaptosome associated protein 23)
- SNAP25 (synaptosome associated protein 25)
- SNAP29 (synaptosome associated protein 29)
- STX3 (syntaxin 3)
- TRH (thyrotropin releasing hormone)
- TRHR (thyrotropin releasing hormone receptor)
- TSHB (thyroid stimulating hormone subunit beta)
- VAMP1 (vesicle associated membrane protein 1)
- VAMP2 (vesicle associated membrane protein 2)
- VAMP3 (vesicle associated membrane protein 3)
- VAMP8 (vesicle associated membrane protein 8)

Identifier: P04394
